MSX2 (msh homeobox 2)
Homo sapiens, ChEA3 tissue library, ovary

Content: genes co-expressed with the factor in samples of this tissue

Co-expressed genes (300):
SP9, NKX6-3, SPNS2, OTUB2, ATP5PBP2, SCIN, DNER, NDUFB4P8, HAVCR1, KLHL13, FAM47B, DMRTA2, BARX1, OGFRL1, ADGRG6, GALNT14, C12orf75, BICC1, FIBCD1, RPL7AP28, EREG, SRGN, NALF1, ADAM9, NQO1,
ACOT9, OPN3, NPPC, CDKN1A, ADAM21, ACBD5, IGFBP7, SNX10, ACO1, NPNT, FAT1, AKR1B1, SMTNL2, PAQR5, ITGB1, POU3F2, HOXA10, UBASH3B, AC010970.2, FXYD2, TGFA, SLC1A1, IFNWP19, RELN, PLCXD2,
RPL23AP10, HDGFP1, GLS, GALNT11, RP11-402G3.3, KCNIP1, GLRB, PURG, SLC2A13, CRIM1, PGAM1, KIFBP, CRYZ, TNFRSF10B, VSTM2B, SLC16A4, HOXA9, BMP6P1, NF2, WSCD1, EIF4A2P2, PVR, TLCD4, SEMA4F, HKDC1,
TFAP2B, COL4A1, NPM2, SLC39A10, P3H2, GAS2L3, IDE, PPIAL4C, SPNS3, HSBP1, GINM1, WWC2, FXYD6-FXYD2, ZNF816-ZNF321P, IKBIP, POU3F3, EML1, SH2D5, JPT2, POGLUT2, FAS, LANCL1, TMEM178B, RAB9A, BFSP1,
RP11-427E4.1, LRATD2, NCOA4, NKX2-4, AP1S2, TLL2, MICU1, DPY19L1, B4GAT1, RPS15P9, STMN3, IGLVV-58, PADI3, GDF15, SPAG1, GULP1, HSPA4L, GGT4P, CYTL1, SLC16A6, F2R, FAM199X, KITLG, COPS4, APP,
VEZT, SFRP1, AC008427.2, RNF182, GDA, MATCAP2, SNX18P26, TUBB3, DCPH1, PRKAA2, AC007325.4, PON2, ULBP2, RDH10, AK5, AP1S1, SPRING1, LL22NC03-30E12.13, RAB32, SULF2, TMEM233, HOXA10-HOXA9, IRX4, TM2D2, IGLVIV-59,
DNASE1L1, DDIT4, HABP4, REEP3, PITX3, TRNP1, FLRT3, MYOF, LGALS1, SPMAP2, PCDH20, STC1, PEG10, ME1, GLRX3, CNTNAP1, DENND10, ITGAV, EPAS1, IQCJ-SCHIP1, LAMB1, LAMA1, UBTD1, AK4P3, RPS6KA1,
CLTRN, HOXA11, RP11-111F5.2, LDHA, SERP2, PFKFB3, PI4K2A, CXCL5, TNFRSF10D, RGS20, CA5B, RPS27L, RHOC, ATOSB, RP1-169K13.3, MEMO1P4, EDIL3, PRDX1, SSC4D, BDNF, SLC4A7, BNIP3, CDC50A, SRP68P1, BLOC1S2,
PNMA2, PRDX3, UROS, TPM1, SGPP1, ALCAM, KRT83, NEBL, COQ2, MYL12A, PDGFC, MTRNR2L1, HEXB, MTMR9, LITAF, MTCL1, TMED5, MRC2, RIMBP3C, SEC23A, EPDR1, PTPRJ, MTMR6, GPX7, ELOVL7,
P4HA1, LOXL2, SHB, TMEM50A, GSTO1, TNPO1, HOXA7, MGLL, LACTB, CPOX, DUSP4, GPRIN2, FAM86B2, USH1C, ZNF702P, SLC15A4, RP11-413E6.11, APAF1, BIVM, PPP2R5B, MICU3, HK1, POFUT4, VCAN, MINDY3,
COMMD8, NTN4, CD24, PTTG1IP, HPS5, ENTPD7, MINPP1, LAD1, CYP1B1, UBA6, ISCU, RMC1, SLC25A15, SLX1B, ATP1B3, MCU, B4GALT4, TJP2, GCNT2P1, C10orf88, ANGPTL4, F2RL2, RAP1GDS1, RP11-343C2.7, CAV2,
TAF13, FGF2, BNIP3P5, DSE, TMED7-TICAM2, PARD3, DBNDD1, DPYSL2, CRYAB, SLC26A2, KLHL36, GNG11, SLC35D2, GLRX2, CEMIP2, KATNAL1, GLUD1, RAB18, RPSAP24, ARSJ, DTD1, VAMP3, PCYOX1, ABCA3, PFKP
